fluoxetine
Homo sapiens, DSigDB

Evidence: PubChem bioassay activity

Targets (6):
- AR (androgen receptor): Potency 29.8493 uM
- ATXN2 (ataxin 2): Potency 14.1254 uM
- TDP1 (tyrosyl-DNA phosphodiesterase 1): Potency 11.8856 uM
- STK33 (serine/threonine kinase 33)
- HTR2B (5-hydroxytryptamine receptor 2B)
- DRD1 (dopamine receptor D1): Potency 11.2202 uM
